A630033H20Rik
Mus musculus, miEAA, miRTarBase mature

microRNAs (8):
mmu-miR-511-3p, mmu-miR-3073a-3p, mmu-miR-466o-5p, mmu-miR-466c-5p, mmu-miR-3087-3p, mmu-miR-466b-5p, mmu-miR-186-5p, mmu-miR-3470a
